alternariol
Homo sapiens, Harmonizome dataset CTD Gene-Chemical Interactions

A benzochromenone that is 6H-benzo[c]chromen-6-one which is substituted by a methyl group at position 1 and by hydroxy groups at positions 3, 7, and 9. It is the most important mycotoxin produced by the black mould Alternaria species, which are the most common mycoflora infecting small grain cereals worldwide. (Chemical Entities of Biological Interest Ontology, CHEBI_64983)

Link: http://ctdbase.org/detail.go?type=chem&acc=C005197
Set type: chemical
Association: gene-chemical associations by manual literature curation
Measurement: association by literature curation

Genes (11):
AHR, ARNT, CASP3, CASP9, CYP1A1, MTOR, NFE2L2, PGR, RPS6KB1, SESN2, TP53
